GO term: fructose transmembrane transport
Species: Macaca mulatta
Database: Gene Ontology annotations
Description: The directed movement of fructose into, out of or within a cell, or between cells, by means of some agent such as a transporter or pore. Fructose exists in a open chain form or as a ring compound. D-fructose is the sweetest of the sugars and is found free in a large number of fruits and honey.
Identifier: GO:0015755
Parent terms: is a hexose transmembrane transport
Child terms with annotated genes: fructose import across plasma membrane (1)
Aspect: biological process
Evidence codes: IBA biological aspect of ancestor; IEA electronic annotation

Genes annotated directly (1):
- SLC2A5 (solute carrier family 2 member 5): involved in, IBA; IEA

Genes annotated directly: involved in, IEA (6):
SLC2A8, SLC2A2, SLC2A7, SLC5A10, SLC2A11, SLC2A9
